microRNA set: Extracellular Matrix
Species: Homo sapiens
Database: miEAA, miRWalk Organs mature

microRNAs (14):
- hsa-miR-124-3p
- hsa-miR-125b-5p
- hsa-miR-155-5p
- hsa-miR-17-3p
- hsa-miR-17-5p
- hsa-miR-205-5p
- hsa-miR-25-3p
- hsa-miR-29a-3p
- hsa-miR-29b-3p
- hsa-miR-29c-3p
- hsa-miR-335-5p
- hsa-miR-378a-3p
- hsa-miR-626
- hsa-miR-7-5p
